Organism: Homo sapiens
Source: Harmonizome dataset HMDB Metabolites of Enzymes
Set type: metabolite
Association: protein-metabolite associations by manual literature curation
Measurement: association by literature curation

Genes (34):
APOA1 APOA4 APOA5 APOB APOC3 APOE CD36 CEL CES1 CETP CPT1A CPT1B CPT2 DGAT1 DGAT2 LIPA LIPC LIPE LIPF LIPG LPL MGLL MOGAT1 MOGAT2 MOGAT3
MTTP P4HB PLB1 PNLIP PNLIPRP1 PNLIPRP2 PNPLA3 PNPLA4 SLC27A1

Gene set: TG(20:1(11Z)/20:2n6/22:4(7Z,10Z,13Z,16Z))
Link: http://www.hmdb.ca/metabolites/HMDB50633
